# Abnormal iliac wing morphology

Organism: Homo sapiens
Source: Human Phenotype Ontology gene annotations

An anomaly of the ilium ala. This is the large expanded portion of the ilum which bounds the greater pelvis laterally.

Genes with this phenotype in their diseases (4):
- FUZ (fuzzy planar cell polarity protein): Caudal regression syndrome (ORPHA:3027, very frequent)
- COL11A2 (collagen type XI alpha 2 chain): Autosomal recessive otospondylomegaepiphyseal dysplasia (ORPHA:1427, frequent)
- VANGL1 (VANGL planar cell polarity protein 1): Caudal regression syndrome (ORPHA:3027, very frequent)
- FGFR3 (fibroblast growth factor receptor 3): Achondroplasia (ORPHA:15, occasional)

Further genes annotated to more specific terms (65):
AIFM1, AMER1, ARSB, ATP7A, B3GALT6, BGN, BNIP1, CCBE1, CCN2, COL2A1, COL9A1, CREBBP, CTNNB1, CTSK, DDR2, DLK1, DYM, EED, EIF2AK3, EP300, ERCC6, ERCC8, EVC, EVC2, EZH2,
FLNA, FN1, GALNS, GLB1, GNPTAB, GNPTG, GPC3, GPX4, GUSB, HDAC6, IDUA, IHH, LAMA5, MATN3, MEG3, MMP13, NANS, NKX3-2, PCNT, PEX5, PHEX, PLEKHM1, PTH1R, RAB23, RIPK4,
RNU4ATAC, RPS6KA3, RTL1, RUNX2, SEC23A, SEC24D, SMAD4, SOX9, TBX15, TRAPPC2, TRIP11, TRPV4, VPS33A, WNT7A, ZBTB20

Identifier: HP:0011867
Synonyms: Abnormality of the wing of the ilium
Parent terms: is a Abnormal ilium morphology
Child terms with annotated genes: Hypoplastic iliac wing (31); Narrow iliac wing (11); Flared iliac wing (21); Constricted iliac wing (2); Dysplastic iliac wing (1); High iliac wing (4); Large iliac wing (7); Cortical sclerosis of the iliac wing (1)
